DBP (D-box binding PAR bZIP transcription factor)
Homo sapiens, TransmiR v3, ChIP-seq

Level 1: binding at a predicted promoter (3):
hsa-mir-12136 hsa-mir-7-3 hsa-mir-4793

Level 2: binding at a promoter supported by high-throughput data (2):
hsa-mir-1253, hsa-mir-4485
